Organism: Homo sapiens
Source: Harmonizome dataset GeneSigDB Published Gene Signatures
Set type: PubMedID
Association: gene-PubMedID associations by PubMedID of publication reporting gene signature
Measurement: association by data aggregation

Genes (15):
- CX3CR1 (C-X3-C motif chemokine receptor 1)
- GRB7 (growth factor receptor bound protein 7)
- SPRY2 (sprouty RTK signaling antagonist 2)
- CD247 (CD247 molecule)
- TGFBR3 (transforming growth factor beta receptor 3)
- CD55 (CD55 molecule (Cromer blood group))
- STAT5A (signal transducer and activator of transcription 5A)
- SPP1 (secreted phosphoprotein 1)
- RUNX3 (RUNX family transcription factor 3)
- PLAU (plasminogen activator, urokinase)
- SOCS1 (suppressor of cytokine signaling 1)
- CXCR4 (C-X-C motif chemokine receptor 4)
- CD3D (CD3 delta subunit of T-cell receptor complex)
- CD69 (CD69 molecule)
- GPC3 (glypican 3)

Gene list: 20231686-TableS4
Study: PMID:20231686
Link: http://genesigdb.org/genesigdb/signaturedetail.jsp?signatureId=20231686-TableS4
